GTF2H2B (Homo sapiens): relations recorded in curated interaction databases

GTF2H2B interacts with HNRNPL (BioGRID) [PMID 28611215].